GO term: regulation of protein localization
Species: Candida albicans SC5314
Database: Gene Ontology annotations
Description: Any process that modulates the frequency, rate or extent of any process in which a protein is transported to, or maintained in, a specific location.
Identifier: GO:0032880
Synonyms: regulation of cellular protein localisation; regulation of cellular protein localization; regulation of protein localisation
Parent terms: is a regulation of localization
Regulates: regulates intracellular protein localization
Child terms with annotated genes: regulation of establishment of protein localization (15); regulation of protein localization to nucleus (5); regulation of protein localization to spindle pole body (2); negative regulation of protein localization (5); positive regulation of protein localization (11); regulation of protein localization to cell periphery (1); regulation of protein localization to kinetochore (2); regulation of protein localization to membrane (1); regulation of protein localization to chromatin (1)
Aspect: biological process
Evidence codes: IBA biological aspect of ancestor

Genes annotated directly (1):
- CAALFM_C302580CA (uncharacterized protein): involved in, IBA

Further genes annotated to more specific terms (20):
- HOG1 (mitogen-activated protein kinase)
- RCK2 (serine/threonine protein kinase)
- SKY1
- TPK2 (cAMP-dependent protein kinase catalytic subunit)
- CDC5 (polo kinase)
- CDC6 (AAA family ATPase)
- HNV1
- CDC42 (Rho family GTPase)
- RAS1 (Ras family GTPase)
- CHS7 (Chs7p)
- RIM111
- CDC28 (cyclin-dependent serine/threonine-protein kinase)
- SPF1 (ion-transporting P-type ATPase)
- SHA3 (putative serine/threonine protein kinase)
- BCY1 (cAMP-dependent protein kinase regulatory subunit)
- RSP5 (NEDD4 family E3 ubiquitin-protein ligase)
- CAALFM_C702780WA (Ran guanyl-nucleotide exchange factor)
- RNA1 (GTPase-activating protein)
- CDC15 (serine/threonine protein kinase)
- SAP190
